# PMC2731164__F7

Organism: Homo sapiens
Source: Harmonizome dataset PFOCR Pathway Figure Associations 2023
Set type: pathway

Embryonic Stem Cell Differentiation (Pathway Figure Optical Character Recognition, )

Genes (64):
APAF1, ATM, BAD, BAX, BID, BIRC3, BUB1B, CAPN2, CASP12, CASP6, CASP7, CASP8, CCND2, CCND3, CDC16, CDC20, CDC25A, CDC25B, CDC6, CDC7, CDK2, CDK7, CDKN1A, CDKN1B, CDKN2B,
CDKN2D, CHEK1, CHEK2, CHUK, CREBBP, DBF4, DFFA, DFFB, E2F1, E2F4, ENDOG, ESPL1, FAS, FZR1, HDAC1, IL1R1, IRAK2, IRAK3, MAP3K14, MCM2, MCM3, MCM4, MCM5, MCM6, MCM7,
MDM2, MYD88, NFKBIA, PKMYT1, PLK1, PRKDC, RB1, RBL1, RELA, RIPK1, SFN, SMC1B, TNFRSF10B, TRADD

Study: PMC2731164
Link: https://pfocr.wikipathways.org/figures/PMC2731164__F7.html
